Organism: Homo sapiens
Source: Enrichr library DisGeNET
Set type: genes associated with a disease
Resource: https://www.disgenet.org

Genes (63):
PGA5, NFE2L2, DKK4, SLC6A5, CCL11, FGF9, SMO, CASP3, PDLIM3, GLRA1, SEL1L, PDCD1LG2, DKK1, CDKN2B, GPHN, PLB1, PTGS1, IL1R1, NAT10, ATHS, SLPI, TLR3, IL10, S100A8, TLR2,
SLC19A1, MT-CO1, MT-CO2, CXCL8, CDX2, TGFB1, TNF, TCF4, GLRB, CCL26, ASRGL1, PLA2G1B, TRPV1, CDKN1B, PLCL1, FERMT1, YWHAZ, ATP12A, IL6, CYP2C19, CDKN2C, ATRNL1, GABPA, ADAMTS2, NOX5,
ATP7A, IL1B, CDKN1A, IL1RN, SOD2, NR1H4, MEN1, PTGS2, ALPP, RPS6KB2, IL13, CCL27, NQO1

Gene set: Esophagitis
